Organism: Gallus gallus
Source: Gene Ontology annotations
Aspect: biological process
Evidence codes: IEA electronic annotation; IEP expression pattern

Genes annotated directly (2):
- LMX1B (LIM homeobox transcription factor 1 beta): involved in, IEP PMID:10720431
- PKD1 (polycystin 1, transient receptor potential channel interacting): involved in, IEA

Further genes annotated to more specific terms (29):
- BMP4 (bone morphogenetic protein 4)
- CER1 (cerberus 1, DAN family BMP antagonist)
- FGF1 (fibroblast growth factor 1)
- ARG2 (arginase 2)
- BMP7 (bone morphogenetic protein 7)
- TMEM59L (transmembrane protein 59 like)
- SMAD5 (SMAD family member 5)
- SLIT2 (slit guidance ligand 2)
- WT1 (Wilms tumor 1)
- GATA3 (GATA binding protein 3)
- SIM1 (SIM bHLH transcription factor 1)
- NOG (noggin)
- KIF26B (kinesin family member 26B)
- SMAD6 (SMAD family member 6)
- EPCAM (epithelial cell adhesion molecule)
- GPC3 (glypican 3)
- OSR1 (odd-skipped related transciption factor 1)
- BMP2 (bone morphogenetic protein 2)
- SOX9 (SRY-box 9)
- HES1 (hes family bHLH transcription factor 1)
- GDNF (glial cell derived neurotrophic factor)
- PAX2 (paired box 2)
- SFRP1 (secreted frizzled related protein 1)
- TCF21 (transcription factor 21)
- WNT11 (Wnt family member 11)
- FOXJ1 (forkhead box J1)
- HS3ST3A1 (heparan sulfate-glucosamine 3-sulfotransferase 3B1)
- GREM1 (gremlin 1, DAN family BMP antagonist)
- LHX1 (LIM homeobox 1)

GO term: mesonephric tubule development
The progression of a mesonephric tubule over time, from its initial formation to the mature structure. A mesonephric tubule is an epithelial tube that is part of the mesonephros.
Identifier: GO:0072164
Parent terms: is a tube development; is a mesonephric epithelium development
Child terms with annotated genes: ureteric bud development (29); anterior mesonephric tubule development (1); posterior mesonephric tubule development (1); mesonephric tubule morphogenesis (17); mesonephric duct development (3)
